# myeloid and lymphoid neoplasms associated with PDGFRA rearrangement

Organism: Homo sapiens
Source: DISEASES (Jensen lab), knowledge channel; confidence from 1 to 5

A myeloid and lymphoid neoplasms with eosinophilia and abnormalities of PDGFRA, PDGFRB, and FGFR1 that is characterized by the rearrangement of the PDGFRA gene, most often resulting in the formation of FIP1L1-PDGFRA fusion transcripts.

Genes annotated directly (2):
- PDGFRA (platelet derived growth factor receptor alpha): confidence 5, MedlinePlus
- FIP1L1 (factor interacting with PAPOLA and CPSF1): confidence 5, MedlinePlus

Identifier: DOID:0080165
Synonyms: myeloid and lymphoid neoplasms with PDGFRA rearrangement
Parent terms: is a myeloid and lymphoid neoplasms with eosinophilia and abnormalities of PDGFRA, PDGFRB, and FGFR1
